Transcription factor: FOXD4 (forkhead box D4)
Species: Homo sapiens
Database: ChEA3 tissue library, adipose
Content: genes co-expressed with the factor in samples of this tissue

Co-expressed genes (300):
UBALD1 RTL8C ZGLP1 MYPOP RTL8B SLC39A13 C11orf68 ZNF579 SIRT6 SDF4 AKT1S1 TMEM115 SPSB2 SYDE1 COMT SLC35A2 NSMF DDA1 GPR137 U2AF2 DOHH CAVIN3 DAPK3 BCAR1 RRS1
TCF3 C19orf81 RP13-608F4.5 ADAT3 KLHL17 TMUB1 KPTN TRMT61A AC018755.16 ARHGDIA UBE2J2 AJM1 PAXX EMC6 SSR4P1 MTSS2 RBM42 YIPF3 LIME1 MGAT4B JOSD2 ZNF408 SCYL1 CCDC102A SLC33A2
HSPB1 GPAA1 PIK3R2 FAM89B REXO4 PUF60 NPW UBTD1 BMP1 SAMD10 GIPC1 SPRN RP4-583P15.15 TMEM240 ETV2 ZNF628 CHID1 NAT14 SLC4A2 ARHGAP39 EVI5L TMEM250 SPINDOC ARMC12 CUTA
MOSPD3 GS1-393G12.13 CCDC137 C17orf100 EVA1B SLC1A5 PHF23 B4GALT2 SLC75A1 FBXW9 ZMYND19 SERP2 PRR22 TSPAN17 AC112497.1 RHBDL1 SEC13 PFN2 TAX1BP3 SIGMAR1 SLC39A7 PRAF2 TMED9 A4GALT CLPTM1
NRSN2 CFAP184 PFN1 TAF6 TUBB4B DNAJC30 ARL4D CTU1 RAVER1 SOX12 AHSA1 PDLIM7 PTDSS2 SMPD1 DNLZ BRICD5 CUEDC1 B3GAT3 TM9SF1 GPC1 KRT10 ADAMTS13 TSPO TRIM62 FZD2
SLX9 ENTREP3 EHD1 UCN FOXC2 ACTN1 FDX2 PTMS ABHD16B MAGED1 YIPF2 SOCS1 MRPL12 ZNF768 CPLANE2 EFEMP2 TSC22D4 TRAF2 SF3B4 TTYH3 EMD TMEM79 SLC22A17 MEN1 ARHGAP23
MRM1 CHPF2 TPM2 NCDN AC234582.1 CHST10 C11orf24 PLXNB2 TFG SLC35B2 KLC2 SIX2 LMAN2 SPATA2 PDLIM4 LOXL1 SLC39A3 ZYX C8orf58 FBLIM1 BLOC1S4 RHOD FNDC10 TBCB CCDC124
THAP8 GNG5 MAP2K2 SH3GL1 TMEM198 GEMIN7 MZT2B PLOD1 CHPF YIF1A SLC27A4 SRM FKBP1B RPLP1 MPG BAX POP7 RALY NECTIN2 DLX2 SLC52A2 SCAF1 CANT1 NAB2 FKRP
ZNF598 CSNK1G2 HSPBP1 NICOL1 POLR2L TSR3 CTXN1 AMH POFUT2 PPP5C B3GALT6 HOMER3 TPRA1 NPAS1 SLC45A1 PPP6R1 RING1 SERPINH1 FAM53A NTMT1 REXO2 CHMP1A PROSER2 MLST8 PIP5K1C
SLC4A11 TOLLIP SAC3D1 AP2S1 CTB-50L17.10 SERF2 FAM234A PLOD3 DNASE1L2 SCAMP3 WIZ CPTP DVL1 MBOAT7 IDUA IRF2BP1 LRRC24 MBD3 CBX8 PSD RP11-73M18.2 CHCHD2P6 BEX3 TUSC1 ZNF319
SF3A2 MPRIPP1 CATSPERQ IGF2BP1 CHMP6 SSNA1 RABAC1 RFNG CCDC106 GPSM1 MAGED2 SH3BP5L GNB2 UBE2M MOGS C1orf122 EFNA4 NT5DC2 PHPT1 GLIS2 COL1A1 FIBIN DRAP1 TELO2 ENTR1
SEC61A1 EEFSEC RER1 TEAD3 ESS2 KLF16 CBARP S100A3 MRPS34 SDHAF1 NFKBIB RNF208 CDC42EP5 CDK2AP2 MMP17 AC002398.9 RBCK1 SMPD4 ZNF668 NANOS3 NXT1 ROGDI WDR1 ZCCHC3 KCTD5
